Organism: Mus musculus
Source: MSigDB 2026.2.Mm, Mammalian Phenotype Ontology

Members (5):
Ar Emx2 Lamc1 Pax2 Wnt9b

Gene set: MP_ABSENT_VAS_DEFERENS
absence of the secretory duct of the testicle that carries spermatozoa, running from the epididymis, of which it is the continuation, to the prostatic urethra where it terminates to form ejaculatory duct
Exact source: MP:0003557
